regulation of adaptive immune response
Homo sapiens, Gene Ontology annotations

Any process that modulates the frequency, rate, or extent of an adaptive immune response.

Identifier: GO:0002819
Parent terms: is a regulation of immune response
Regulates: regulates adaptive immune response
Child terms with annotated genes: negative regulation of adaptive immune response (65); positive regulation of adaptive immune response (111); regulation of adaptive immune response based on somatic recombination of immune receptors built from immunoglobulin superfamily domains (179); regulation of adaptive immune memory response (3)
Aspect: biological process
Evidence codes: IDA direct assay; IEA electronic annotation; ISS sequence or structural similarity; TAS traceable author statement

Genes annotated directly (9):
- FCGR2B (Fc gamma receptor IIb): involved in, TAS PMID:26683154
- CD160 (CD160 molecule): involved in, IEA
- ADCY7 (adenylate cyclase 7): involved in, ISS; IEA
- AHR (aryl hydrocarbon receptor): involved in, IDA PMID:32818467
- IL4I1 (interleukin 4 induced 1): involved in, IDA PMID:17356132
- IRF7 (interferon regulatory factor 7): involved in, IDA PMID:17404045
- TNFSF4 (TNF superfamily member 4): involved in, ISS
- RIPK3 (receptor interacting serine/threonine kinase 3): involved in, ISS; IEA
- IRF1 (interferon regulatory factor 1): involved in, TAS PMID:11846971

Further genes annotated to more specific terms (182):
TBX21, JAK3, BTK, FZD5, SAMSN1, PRKCZ, IL1R1, C4BPA, IL33, ALOX15, CR1L, CD69, IL2, PVR, MAD2L2, BRD4, RC3H2, MIR21, SIRT1, HFE, CD55, LILRB1, HLA-DRA, SLAMF1, IL27RA,
XCL1, ARG1, FOXJ1, RAET1L, SLC11A1, CEACAM1, SHLD1, CD274, JUNB, RAET1G, HAVCR2, ASCL2, AKIRIN2, ZP3, KMT5C, PRKCQ, MAP3K7, CD1C, RSAD2, IL23R, PARP3, HLA-E, CR1, SUPT6H, NECTIN2,
FBXO38, EPHB2, KLRD1, SMAD7, MEF2C, CLEC6A, STAT5A, SOCS5, EIF2AK4, IL6, IL4, TFRC, SECTM1, MAPK3, IL40, PDCD1, LGALS1, HLA-A, PLA2G4A, ZBTB1, CARD9, PYCARD, IL33R, HLA-F, LAG3,
FUT7, CLCF1, HLA-C, SLC15A4, ULBP3, IL12B, SKAP1, MALT1, SASH3, PRKAA1, BATF, RIF1, CD226, IL12A, CD80, TREM2, IL12RB1, HMGB1, TNFAIP3, AGER, BRD2, YWHAG, TRAF6, STX7, IL18BP,
HLA-DRB3, CD81, NLRP10, PTPRC, CD46, HLA-G, LILRB4, CD1E, FOXP3, NMU, BCL6, IL18R1, DENND1B, CLC, TNFRSF14, SHLD2, TNFRSF1B, BTLA, LOXL3, MSH2, C4BPB, IL18, UFL1, KMT5B, IL6ST,
TRAF2, IL27, PAXIP1, CR2, IFNA2, USP5, CD4, KLHL22, EBI3, EP300, AZGP1, SLC22A13, CD1A, ZC3H12A, OPA1, SUSD4, MLH1, HSPD1, ANXA1, FADD, CCL19, IL10, NCKAP1L, NFKBID, IL12RB2,
TRPM4, MR1, WAS, IL23A, CD1D, CD7, RC3H1, RAET1E, LGALS9, TP53BP1, TNFSF18, NFKBIZ, CCR2, NLRP3, HLA-H, CLEC7A, SHLD3, IL1B, ULBP2, KLRC1, B2M, CYRIB, IFNB1, HLA-DRB1, ULBP1,
HLA-B, TGFB1, PMS2, HMCES, ARID5A, TNFSF13, CD1B
